GO term: negative regulation of oligodendrocyte differentiation
Species: Rattus norvegicus
Database: Gene Ontology annotations
Description: Any process that stops, prevents, or reduces the frequency, rate or extent of oligodendrocyte differentiation.
Identifier: GO:0048715
Synonyms: down regulation of oligodendrocyte differentiation; down-regulation of oligodendrocyte differentiation; downregulation of oligodendrocyte differentiation
Parent terms: is a negative regulation of glial cell differentiation; is a regulation of oligodendrocyte differentiation
Regulates: negatively regulates oligodendrocyte differentiation
Aspect: biological process
Evidence codes: IEA electronic annotation; IMP mutant phenotype; ISO sequence orthology; ISS sequence or structural similarity

Genes annotated directly (9):
- Bmp4 (bone morphogenetic protein 4): involved in, IMP PMID:16388796; IMP PMID:22710965
- Daam2 (dishevelled associated activator of morphogenesis 2): involved in, ISO
- Dusp10 (dual specificity phosphatase 10): involved in, IMP PMID:19139271
- Hes1 (hes family bHLH transcription factor 1): involved in, IMP PMID:12666205; ISS; IEA; ISO
- Hes5 (hes family bHLH transcription factor 5): acts upstream of or within, ISO | involved in, ISS; ISO
- Nf1 (neurofibromin 1): acts upstream of or within, ISO | involved in, ISS
- Notch1 (notch receptor 1): involved in, ISS; IEA; ISO
- Sirt2 (sirtuin 2): involved in, IMP PMID:17344398
- Tmem98 (transmembrane protein 98): involved in, ISS; IEA; ISO

Genes annotated directly: acts upstream of or within, ISO (7):
- Ctnnb1 (catenin beta 1)
- Dlx1 (distal-less homeobox 1)
- Dlx2 (distal-less homeobox 2)
- Drd3 (dopamine receptor D3)
- Id2 (inhibitor of DNA binding 2)
- Id4 (inhibitor of DNA binding 4)
- Lingo1 (leucine rich repeat and Ig domain containing 1)
